Organism: Macaca mulatta
Source: Gene Ontology annotations
Aspect: biological process
Evidence codes: IEA electronic annotation

Genes annotated directly (1):
- AP4B1 (adaptor related protein complex 4 subunit beta 1): involved in, IEA

GO term: protein localization to somatodendritic compartment
A process in which a protein is transported to or maintained in a location within the somatodendritic compartment.
Identifier: GO:0061938
Synonyms: somatodendritic protein localization
Parent terms: is a intracellular protein localization
